Organism: Saccharomyces cerevisiae S288C
Source: Saccharomyces Genome Database phenotype annotations

Genes whose perturbation gives this phenotype (1):
- OLE1 (stearoyl-CoA 9-desaturase): conditional, classical genetics, elevated temperature (37°C) PMID:1955472; reduction of function, classical genetics PMID:4127627

Phenotype: auxotrophy (oleic acid)
Parent terms: is a auxotrophy
